Hemiplegia
Homo sapiens, Enrichr library Rare Diseases GeneRIF Gene Lists

Set type: genes associated with a disease
Resource: https://www.ncbi.nlm.nih.gov/gene/about-generif

Genes (37):
- ADCY5 (adenylate cyclase 5)
- ATP1A1 (ATPase Na+/K+ transporting subunit alpha 1)
- ATP1A2 (ATPase Na+/K+ transporting subunit alpha 2)
- DRD2 (dopamine receptor D2)
- S100B (S100 calcium binding protein B)
- MMP9 (matrix metallopeptidase 9)
- F8 (coagulation factor VIII)
- PDCD1 (programmed cell death 1)
- SLC2A1 (solute carrier family 2 member 1)
- CTLA4 (cytotoxic T-lymphocyte associated protein 4)
- TAC1 (tachykinin precursor 1)
- NOTCH3 (notch receptor 3)
- CAV1 (caveolin 1)
- SCN1A (sodium voltage-gated channel alpha subunit 1)
- EDN1 (endothelin 1)
- F5 (coagulation factor V)
- ANK2 (ankyrin 2)
- SCN2A (sodium voltage-gated channel alpha subunit 2)
- IL4 (interleukin 4)
- SNCA (synuclein alpha)
- COL4A1 (collagen type IV alpha 1 chain)
- PRRT2 (proline rich transmembrane protein 2)
- TLR4 (toll like receptor 4)
- ATP1A3 (ATPase Na+/K+ transporting subunit alpha 3)
- ENO2 (enolase 2)
- IL6 (interleukin 6)
- MBL2 (mannose binding lectin 2)
- FASTKD2 (FASTK mitochondrial RNA regulator 2)
- CACNA1A (calcium voltage-gated channel subunit alpha1 A)
- MYH1 (myosin heavy chain 1)
- F2 (coagulation factor II, thrombin)
- COL4A2 (collagen type IV alpha 2 chain)
- SLC1A3 (solute carrier family 1 member 3)
- TNF (tumor necrosis factor)
- CALCA (calcitonin related polypeptide alpha)
- MT-ATP6 (mitochondrially encoded ATP synthase 6)
- APOE (apolipoprotein E)
